response to hepatocyte growth factor
Mus musculus, Gene Ontology annotations

Any process that results in a change in state or activity of a cell or an organism (in terms of movement, secretion, enzyme production, gene expression, etc.) as a result of a hepatocyte growth factor stimulus.

Identifier: GO:0035728
Synonyms: response to hepatocyte growth factor stimulus; response to HGF stimulus
Parent terms: is a response to growth factor
Child terms with annotated genes: cellular response to hepatocyte growth factor stimulus (17)
Aspect: biological process
Evidence codes: IEA electronic annotation; IMP mutant phenotype; ISO sequence orthology

Genes annotated directly (4):
- Errfi1 (ERBB receptor feedback inhibitor 1): acts upstream of or within, IMP PMID:16247031
- Gab1 (growth factor receptor bound protein 2-associated protein 1): involved in, ISO
- Cdcp1 (CUB domain containing protein 1): acts upstream of or within, IMP (occurs in kidney cell) PMID:33574034
- Crk (Crk proto-oncogene, adaptor protein): involved in, ISO; IEA

Further genes annotated to more specific terms (17):
Appl2, Appl1, Vil1, Crebbp, Hgf, Bcar1, Il6, Creb1, Rela, Gclm, Il10, Lgmn, Casr, Gsk3b, Gclc, Nrp1, Med1
